HP_VITREOUS_HEMORRHAGE
Homo sapiens, MSigDB 2026.2.Hs, Human Phenotype Ontology

Vitreous hemorrhage. Bleeding within the vitreous compartment of the eye. [https://orcid.org/0000-0003-2945-4463, PMID:16882398]

Exact source: HP:0007902

Members (14):
RB1, PROC, LRP5, FZD4, SMC5, HYAL2, TSPAN12, NDP, BEST1, CTNNB1, CAPN5, ZNF408, ESAM, RS1
